Organism: Homo sapiens
Source: LncTarD

Negatively regulated targets (1):
- FOXM1 (forkhead box M1): Hepatocellular carcinoma, cell growth(-);senescence(+); PMID 33754036

Regulator (lncRNA or gene): PINT87aa (long independently transcribed non-coding RNA, p53 induced transcript)
